GO term: SH2 domain binding
Species: Caenorhabditis elegans
Database: Gene Ontology annotations
Description: Binding to a SH2 domain (Src homology 2) of a protein, a protein domain of about 100 amino-acid residues and belonging to the alpha + beta domain class.
Identifier: GO:0042169
Parent terms: is a protein domain specific binding
Aspect: molecular function
Evidence codes: IPI physical interaction

Genes annotated directly (2):
- daf-2 (Insulin-like receptor subunit beta;Protein kinase domain-containing protein;receptor protein-tyrosine kinase): enables, IPI with shc-1 PMID:18832074
- mek-1 (Dual specificity mitogen-activated protein kinase kinase mek-1): enables, IPI with shc-1 PMID:18832074
